Organism: Drosophila melanogaster
Source: GTRD 18.06
Method: at least one ChIP-seq meta-cluster of the factor in the promoter, -1000 to +100 bp from the transcription start site

Bound genes (19):
CG7849, Lpin, Ent2, CG6511, bbx, Mal-A5, lncRNA:CR43287, l(2)k09848, Msp300, Btk, HmgZ, CG14100, CG10365, CG32022, Trmt6, PNPase, lncRNA:CR45595, pdgy, Gprk2

Factor: Eip75B (Ecdysone-induced protein 75B)
